# ACVR2B

Organism: Homo sapiens
Source: Enrichr library BioPlex 2017
Set type: proteins that physically interact with the named protein or belong to its complex
Resource: http://bioplex.hms.harvard.edu/

Genes (25):
CNGA3 MAS1 IZUMO1 GRPR LDLRAD4 DLK1 HEPACAM2 LRRIQ1 CDC50A MANSC1 PCDHGB4 PDGFRB IL17RC GINM1 PCDHGA5 PTGER3 TGFBR2 ZNRF4 RUSF1 CD79B ADGRG5 IL4R KIR3DL2 MRAP2 IL17RB
